nicotinic acid receptor activity
Canis lupus familiaris, Gene Ontology annotations

Combining with nicotinic acid to initiate a change in cell activity.

Identifier: GO:0070553
Synonyms: niacin receptor activity
Parent terms: is a G protein-coupled receptor activity
Aspect: molecular function
Evidence codes: IBA biological aspect of ancestor; IEA electronic annotation

Genes annotated directly (1):
- HCAR2 (hydroxycarboxylic acid receptor 2): enables, IBA; IEA
